ubiquitin conjugating enzyme activity
Homo sapiens, miEAA, miRPathDB GO Molecular function mature

microRNAs (2):
- hsa-miR-571
- hsa-miR-155-5p
